# PMC10019818-Table 1.xlsx-GSEA 5-TANG SENESCENCE TP53 TARGETS DN

Organism: Homo sapiens
Source: Enrichr library Rummagene signatures
Set type: gene sets mined from supplementary tables of open-access papers
Resource: https://rummagene.com/

Labelled down (61):
ADARB1, ADH1A, ADH1B, ADH1C, AURKB, BARD1, BIRC5, BUB1, CCNA2, CCNB2, CDC20, CDC25A, CDK1, CENPA, CENPE, CTH, DBF4, EXOSC9, EZH2, FBXO5, FOSL2, H2AC4, H2AC8, IGFBP5, IL12RB2,
KIF11, KIF20A, KIF20B, KIF23, KIF4A, KIF4B, LMNB1, MAF, MAP1B, MRE11, NEK2, NRGN, NUP62, NUSAP1, OR1E1, OR1E3, PBK, PDP1, PLK4, PPL, PRC1, PTTG1, PTTG2, PTTG3P, QPCT,
RACGAP1, SMC4, SPAG5, TCF4, TFAM, TK1, TOP2A, TPX2, TREM1, TTK, UBE2C

Study: PMC10019818
